Relations of Homo sapiens LPGAT1 in curated interaction databases, through Pathway Commons

LPGAT1 interacts with ACTBL2 (IntAct/BioGRID) [PMID 28514442, 33961781]; AGR2 (BioGRID) [PMID 30575818]; AQP3 (BioGRID) [PMID 33961781]; ATL3 (IntAct/BioGRID) [PMID 26496610]; B3GAT1 (BioGRID) [PMID 34079125]; BCAP31 (BioGRID) [PMID 34079125]; C3orf52 (BioGRID) [PMID 33961781]; CANX (BioGRID) [PMID 35271311]; CCNF (BioGRID) [PMID 36114006]; CHODL (BioGRID) [PMID 33961781]; CHST15 (IntAct/BioGRID) [PMID 26496610]; CLN3 (BioGRID) [PMID 23464991]; CLPP (BioGRID) [PMID 32628020]; CUL3 (BioGRID) [PMID 35563538]; ELAVL1 (BioGRID) [PMID 19322201]; FFAR1 (BioGRID) [PMID 33961781]; FPR1 (BioGRID) [PMID 33961781]; FPR2 (BioGRID) [PMID 33961781]; FURIN (BioGRID) [PMID 33961781]; GJD3 (BioGRID) [PMID 34079125]; GPBAR1 (BioGRID) [PMID 33961781]; GPR182 (BioGRID) [PMID 33961781]; GPR45 (BioGRID) [PMID 33961781]; GPR55 (BioGRID) [PMID 33961781]; HLA-B (BioGRID) [PMID 33961781].
LPGAT1 interacts with HNF4A (BIND) [PMID 14988562]; HSCB (IntAct/BioGRID) [PMID 28380382]; HSPA1L (BioGRID) [PMID 26186194]; HSPA8 (IntAct/BioGRID) [PMID 26186194, 28514442]; INS (BioGRID) [PMID 32457219]; IZUMO1 (IntAct/BioGRID) [PMID 28514442, 33961781]; KCNK1 (BioGRID) [PMID 33961781]; KLRG2 (BioGRID) [PMID 33961781]; LMBR1L (BioGRID) [PMID 31073040]; LRRN4CL (BioGRID) [PMID 33961781]; LYPD6 (IntAct/BioGRID) [PMID 26186194, 28514442, 33961781]; MBOAT1 (IntAct/BioGRID) [PMID 26496610]; OPRL1 (BioGRID) [PMID 33961781]; P2RY8 (BioGRID) [PMID 33961781]; PCDHB3 (BioGRID) [PMID 33961781]; PHB1 (BioGRID) [PMID 27025967]; PLD3 (BioGRID) [PMID 35007762]; PLEKHA4 (BioGRID) [PMID 31091453]; POTEF (IntAct/BioGRID) [PMID 26186194, 28514442, 33961781]; PSMB10 (BioGRID) [PMID 35271311]; RNF4 (BioGRID) [PMID 29180619]; RNF41 (IntAct/BioGRID) [PMID 26496610]; SEC61B (BioGRID) [PMID 34079125]; SEC62 (BioGRID) [PMID 34079125]; SGCZ (BioGRID) [PMID 33961781].
LPGAT1 interacts with SLC1A1 (BioGRID) [PMID 33961781]; SLC2A5 (BioGRID) [PMID 33961781]; ST7 (BioGRID) [PMID 29395067]; STARD3NL (BioGRID) [PMID 33961781]; TGOLN2 (BioGRID) [PMID 35696571]; TIPARP (BioGRID) [PMID 35439318]; TMEM184A (BioGRID) [PMID 33961781]; TRIM25 (BioGRID) [PMID 29117863]; TRIM67 (BioGRID) [PMID 36215168]; TSPAN15 (BioGRID) [PMID 33961781]; TUBA1C (IntAct/BioGRID) [PMID 26496610]; UNC93B1 (BioGRID) [PMID 21903422]; VAPA (IntAct/BioGRID) [PMID 26496610]; VIPR1 (BioGRID) [PMID 33961781]; VIRMA (BioGRID) [PMID 29507755]; VSIG4 (BioGRID) [PMID 33961781].